# normal growth on leucine nitrogen source

Organism: Schizosaccharomyces pombe
Source: PomBase single-locus phenotype annotations

A vegetative cell population growth phenotype in which cells grow normally (i.e. indistinguishably from wild type) in a medium containing leucine as the nitrogen source.

Genes whose perturbation gives this phenotype (1):
- ubr11 (ubiquitin-protein ligase E3 Ubr11): ubr11delta (deletion, cell growth assay) PMID:22226946

Identifier: FYPO:0001580
Synonyms: normal cell population growth on leucine nitrogen source; normal cell population growth on monomeric leucine nitrogen source; normal vegetative cell population growth on leucine nitrogen source
Parent terms: is a normal vegetative cell population growth
